Organism: Homo sapiens
Source: miEAA, miRTarBase mature

microRNAs (8):
hsa-miR-148b-3p, hsa-miR-630, hsa-miR-30b-5p, hsa-miR-548l, hsa-miR-124-3p, hsa-miR-3185, hsa-let-7b-5p, hsa-miR-335-5p

microRNA set: CTHRC1
